Factor: ttx-3 (LIM/homeobox protein ttx-3)
Species: Caenorhabditis elegans
Database: GTRD 18.06
Method: at least one ChIP-seq meta-cluster of the factor in the promoter, -1000 to +100 bp from the transcription start site

Bound genes (47):
- atad-3 (ATPase family AAA domain-containing protein 3)
- atx-2 (Ataxin-2 homolog;Sm domain-containing protein)
- B0334.12 (ncRNA)
- C04G6.12 (ncRNA)
- C10C6.8 (ncRNA)
- C16C10.4 (putative histone deacetylase complex subunit SAP18)
- C42D8.14 (ncRNA)
- C42D8.t1 (tRNA-Ile)
- C46C2.8 (ncRNA)
- C51F7.3 (ncRNA)
- C51F7.4 (ncRNA)
- E03E2.t1 (tRNA-Ser)
- ecps-1 (Proteasome component Ecm29 N-terminal domain-containing protein)
- F15G9.8 (ncRNA)
- F15G9.t1 (tRNA-Ala)
- F15G9.t2 (tRNA-Ala)
- F32E10.10 (ncRNA)
- F38G1.t2 (tRNA-Asp)
- idhg-1 (Isocitrate dehydrogenase)
- K12H4.5 (uncharacterized protein)
- M01F1.9 (Arrestin_N domain-containing protein)
- M02F4.t1 (tRNA-Gly)
- M02F4.t2 (tRNA-Glu)
- mir-52 (ncRNA)
- mlcd-1 (Malonyl-CoA decarboxylase, mitochondrial)
- mrps-28 (Mitochondrial Ribosomal Protein, Small)
- nrde-2 (Nuclear exosome regulator NRDE2)
- rnf-121 (E3 ubiquitin ligase rnf-121)
- spcs-3 (Signal peptidase complex subunit 3)
- spe-48 (UBA domain-containing protein)
- spgt-1 (Defect at low temperature protein 1)
- sre-23 (Serpentine Receptor, class E (Epsilon))
- T02E1.9 (ncRNA)
- T03F7.14 (ncRNA)
- T03F7.8 (ncRNA)
- T06C12.16 (ncRNA)
- twk-5 (Potassium channel domain-containing protein)
- W03C9.9 (ncRNA)
- Y37A1B.332 (ncRNA)
- Y37A1B.333 (ncRNA)
- Y37A1B.335 (ncRNA)
- Y37A1B.336 (ncRNA)
- Y37A1B.337 (ncRNA)
- Y43F8C.22 (ncRNA)
- ZK265.10 (ncRNA)
- ZK563.8 (ncRNA)
- ZK563.t1 (tRNA-Thr)
